Mycophenolic acid
Homo sapiens, Harmonizome dataset HMDB Metabolites of Enzymes

Link: http://www.hmdb.ca/metabolites/HMDB15159
Set type: metabolite
Association: protein-metabolite associations by manual literature curation
Measurement: association by literature curation

Genes (8):
ABHD10, UGT2B7, UGT1A1, UGT1A7, UGT1A9, IMPDH1, UGT1A6, IMPDH2
